Organism: Macaca mulatta
Source: Gene Ontology annotations
Aspect: molecular function
Evidence codes: IEA electronic annotation

Genes annotated directly (1):
- WHR1 (winged helix repair factor 1): enables, IEA

GO term: transcription factor TFIIH holo complex binding
Binding to a transcription factor TFIIH holo complex.
Identifier: GO:0062058
Parent terms: is a protein-containing complex binding
